prostaglandin receptor activity
Macaca mulatta, Gene Ontology annotations

Combining with a prostaglandin (PG) to initiate a change in cell activity.

Identifier: GO:0004955
Parent terms: is a prostanoid receptor activity
Child terms with annotated genes: prostaglandin J receptor activity (1); prostaglandin D receptor activity (2); prostaglandin E receptor activity (5); prostaglandin F receptor activity (2); prostacyclin receptor activity (1)
Aspect: molecular function
Evidence codes: IEA electronic annotation

Genes annotated directly (3):
- PTGER4 (prostaglandin E receptor 4): enables, IEA
- PTGER1 (prostaglandin E receptor 1): enables, IEA
- PTGER3 (prostaglandin E receptor 3): enables, IEA

Further genes annotated to more specific terms (6):
- HPGD (15-hydroxyprostaglandin dehydrogenase)
- PTGDR (prostaglandin D2 receptor)
- PTGDR2 (prostaglandin D2 receptor 2)
- PTGER2 (prostaglandin E receptor 2)
- PTGFR (prostaglandin F receptor)
- PTGIR (prostaglandin I2 receptor)
